Organism: Homo sapiens
Source: ChEA3 tissue library, retina
Content: genes co-expressed with the factor in samples of this tissue

Co-expressed genes (300):
SSBP2, SORCS1, THSD7A, MAB21L1, NR2E1, STON1, AGO4, SECISBP2, CSRNP3, MEIS1, SENP7, GPM6A, KMT5B, PTPRZ1, NCAM1, FBXW7, AIF1L, USP47, TMTC2, P2RY1, DENND11, NWD2, PTPRD, SRGAP3, MPPED2,
C2CD5, SOX2, CXXC4, ZNF662, CLASP2, MOB3B, MAGI1, KIDINS220, BHLHE22, ZSWIM5, ADGRL2, ZFP62, SLC25A27, MTERF2, WDR19, SCYL3, RNF144A, ELF2, GRIA4, GRIA1, OGA, TRDMT1, TOP2B, LRRN3, ZNF250,
ARHGEF26, RFX3, EPC1, RIPOR2, BACH2, EPC2, CLK1, ZNF704, DPY19L2, LGR4, BBIP1, ZNF84, PTPRO, MAPK8, ZBTB37, CLK4, TTC21B, PLPPR1, MTERF4, KLHL7, SF3B1, RBM5, PCM1, FAM184B, ILDR2,
CREB1, LHX9, PURG, ZKSCAN7, ZNF608, PRDM13, CREBZF, ZNF385D, ANGPTL1, YTHDC1, ZNF292, ADGRB3, HECTD2, CHD7, PAN3, ZEB2, STOX2, RORB, NSG2, MYB, C9orf72, DMTF1, ASCL1, BMAL1, ZNF596,
PHIP, AKAP7, ZNF248, MATR3, ZNF197, KDM3A, CARF, HEYL, DCLK2, ZBTB10, SEMA6A, SOX4, TRIM24, LRRTM2, NEUROD4, JAKMIP2, TTLL7, SULT1C4, CLVS1, PCF11, PTPRG, CNOT6L, GRIK2, NEUROG2, CCDC88A,
NKTR, CASD1, TIA1, RSBN1, RNPC3, N4BP2L2, NES, NBEA, NRCAM, MED28, AMY2B, KIT, ZNF117, ZFP37, ZNF660, RIMBP2, B3GALT2, SORCS2, ADGRL3, FRYL, ACVR2A, LMBR1L, PLXNC1, TUT4, MED13L,
PGAP1, KANSL3, CRB1, TMEM161B, TRIM71, EPM2AIP1, ZNF454, FAM184A, PNISR, SLC4A8, ZNF354C, UBXN7, PAX6, CUX2, ZNF518A, NSD3, TRIB2, PPIEL, ZNF502, UBR5, TMTC4, CELF2, GRIP1, ZSCAN26, NAA16,
C3orf70, QTMAN, GRIN3A, LSM11, CCNG2, RIMS3, NR2C2, TRIM13, CNOT2, KAT6B, ZNF140, CNTRL, TTC14, PEX1, KCNMB4, CASTOR3P, KALRN, TNKS, KLF12, DTX4, SATB1, SLCO5A1, ARHGAP21, STAG1, REV1,
ZNF767P, C1QTNF3-AMACR, TFDP2, GRIA2, DLL1, SCN2A, MVB12B, ZNF3, RP11-213G2.3, AP4B1, ZNF300, SCN3A, TRIM67, KDM3B, MEGF10, RBM4B, RASA4, UBN2, PCMTD1, TRIM9, TDRD6, RRN3P1, PDIK1L, REPS1, CRBN,
SNRPGP10, FOXP2, EPHB2, KDR, ZNF713, WDR48, GATB, ANKRD20A2P, CADM3, SRRM4, CRACD, GLI3, DOP1A, RSF1, ATF7IP, RSPO2, RP11-480N24.4, GTF2I, CCNT2, VSX2, NBPF12, SYT6, KANSL1L, GLCCI1, CTD-2195M15.1,
HFM1, LZTFL1, PCDH8, DCAF16, FABP7, ZDHHC17, DCLK1, GTF2IP1, WDFY3, ZFP2, AASDH, DACH1, USPL1, EFCAB7, ANKRD10, RASGEF1B, MAP3K4, SEMA5B, EML1, RPL12P30, CPSF6, TRAPPC11, FBXO38, TRIM52, VASH2,
STAG3, AKT3, ARMC8, FZD5, FEZF2, KMT2E, HDAC9, AC125232.1, MSL2, PLEKHA1, ZNF189, RIMKLB, CCDC14, ZMYM2, TRMT13, MPHOSPH8, HNRNPH1, ZNF789, ART3, ERV3-1, SAMTOR, DNMT3A, C11orf87, RP3-403A15.5, CGN

Transcription factor: GTF2IRD2B (GTF2I repeat domain containing 2B)
